abolished protein phosphorylation during vegetative growth
Schizosaccharomyces pombe, PomBase single-locus phenotype annotations

A cellular process phenotype observed in the vegetative growth phase of the life cycle in which the phosphorylation of one or more specific proteins, or of specific protein sites, does not occur.

Identifier: FYPO:0002033
Synonyms: protein phosphorylation abolished during vegetative growth
Parent terms: is a abolished protein modification during vegetative growth; is a abnormal protein phosphorylation during vegetative growth; is a abolished protein phosphorylation
Child terms with annotated genes: abolished protein phosphorylation during cellular response to heat (4); abolished protein phosphorylation during cellular response to osmotic stress (5); abolished protein phosphorylation during cellular response to ionizing radiation (7); abolished protein phosphorylation during cellular response to DNA damage (8); abolished protein phosphorylation during cellular response to arsenic-containing substance (1); abolished phosphorylation of RNA polymerase II C-terminal domain serine 2 residues (3); abolished protein phosphorylation during cellular response to hydroxyurea (8); abolished protein phosphorylation during cellular response to UV (1); abolished protein phosphorylation during cellular response to methyl methanesulfonate (3); abolished protein phosphorylation during mitosis (8); abolished protein phosphorylation during cellular response to arsenite ion (1); abolished protein phosphorylation during cellular response to bleomycin (1); abolished protein phosphorylation during cellular response to hydrogen peroxide (5); abolished protein phosphorylation during cellular response to leucine starvation (4); abolished protein phosphorylation during cellular response to salt stress (3); abolished protein phosphorylation during cellular response to alkaline pH (1); abolished increase in protein phosphorylation during cellular response to stress in presence of small molecule (1)

Genes whose perturbation gives this phenotype (51):
- sld3 (DNA replication pre-initiation complex subunit Sld3): sld3-9A (amino_acid_mutation, Not assayed or wild type, Western blot assay) PMID:21593208
- sin1 (MAP kinase-interacting protein Sin1): sin1delta (deletion, Western blot assay) PMID:18235227
- git3 (G-protein-coupled receptor Git3): git3delta (deletion, Western blot assay) PMID:24928510
- cdc13 (G2/M B-type cyclin Cdc13): cdc13delta (deletion, Western blot assay) PMID:11486016; cdc13-R9 (unknown, Not assayed or wild type, Western blot assay) PMID:10921878
- hcn1 (anaphase-promoting complex TPR lobe accessory factor subunit Hcn1/Apc12): hcn1-S48A (amino_acid_mutation, Not assayed or wild type, Western blot assay) PMID:16950791
- mkh1 (MEK kinase (MEKK) Mkh1): mkh1delta (deletion, Western blot assay) PMID:10591634
- pom1 (DYRK family cell polarity protein kinase Pom1): pom1-KD (amino_acid_mutation, Not assayed or wild type, Western blot assay) PMID:24508166
- pek1 (MAP kinase kinase Pek1): pek1-A (amino_acid_mutation, Not assayed or wild type, Western blot assay) PMID:12931193; pek1delta (deletion, Western blot assay) PMID:10365961; pek1delta (deletion, Western blot assay) PMID:10591634
- ksg1 (serine/threonine protein kinase Ksg1): ksg1-12 (unknown, Not assayed or wild type, Electrophoretic mobility shift assay data) PMID:15611161
- orc2 (origin recognition complex subunit Orc2): orp2-T4A (amino_acid_mutation, Not assayed or wild type, Western blot assay) PMID:11486016
- bun62 (WD repeat-containing protein): bun62delta (deletion, Western blot assay) PMID:20838651
- isp7 (2-oxoglutarate-Fe(2+) oxygenase superfamily protein): isp7delta (deletion, Western blot assay) PMID:24344203
- bub1 (protein kinase Bub1): bub1-KD (amino_acid_mutation, Not assayed or wild type, Enzyme assay data) PMID:19965387
- pmk1 (MAP kinase Pmk1): pmk1-K52R (amino_acid_mutation, Not assayed or wild type, Western blot assay) PMID:12931193; pmk1delta (deletion, Western blot assay) PMID:12931193; pmk1delta (deletion, Western blot assay) PMID:19279143
- bun107 (WD repeat-containing protein): bun107delta (deletion, Western blot assay) PMID:20838651
- sck2 (serine/threonine protein kinase S6K family Sck2): sck2delta (deletion, Western blot assay) PMID:22976295
- cdr2 (serine/threonine protein kinase Cdr2): cdr2-S755A (amino_acid_mutation, Not assayed or wild type, Enzyme assay data) PMID:24316795; cdr2delta (deletion, Western blot assay) PMID:29514920; cdr2delta (deletion, Western blot assay) PMID:34958661; 1 more
- nak1 (PAK-like kinase Nak1): nak1-5A (amino_acid_mutation, Not assayed or wild type, Enzyme assay data) PMID:23394829
- syt22 (guanyl-nucleotide exchange factor): syt22delta (deletion, Western blot assay) PMID:34958661
- rnc1 (RNA-binding protein Rnc1): rnc1-T50A (amino_acid_mutation, Not assayed or wild type, Western blot assay) PMID:12931193
- pat1 (serine/threonine protein kinase Ran1/Pat1): ran1-K47R (amino_acid_mutation, Not assayed or wild type, Western blot assay) PMID:8945514
- psk1 (serine/threonine protein kinase S6K family Psk1): psk1-K120A (amino_acid_mutation, Not assayed or wild type, Enzyme assay data) PMID:22976295; psk1-S248A (amino_acid_mutation, Not assayed or wild type, Western blot assay) PMID:22976295; psk1-TTAA (amino_acid_mutation, Not assayed or wild type, Western blot assay) PMID:22976295
- gcn2 (eIF2 alpha kinase Gcn2): gcn2-T818A,T823A (amino_acid_mutation, Not assayed or wild type, Western blot assay) PMID:23671279; gcn2-K585R (amino_acid_mutation, Not assayed or wild type, Western blot assay) PMID:23671279; gcn2delta (deletion, Western blot assay) PMID:23671279
- gsk3 (serine/threonine protein kinase Gsk3): gsk3-Y192F (amino_acid_mutation, Not assayed or wild type, Western blot assay) PMID:8524294; gsk3-Y192E (amino_acid_mutation, Not assayed or wild type, Western blot assay) PMID:8524294; gsk3-K61A (amino_acid_mutation, Not assayed or wild type, Western blot assay) PMID:8524294
- dma1 (mitotic spindle checkpoint ubiquitin ligase Dma1): dma1-6A (amino_acid_mutation, Not assayed or wild type, gel electrophoresis) PMID:34674264
- sid2 (serine/threonine protein kinase (NDR family) Sid2): sid2-as4 (amino_acid_mutation, Not assayed or wild type, Co-immunoprecipitation experiment) PMID:23333317
- act1 (actin): act1-R183A,D184A (amino_acid_mutation, Not assayed or wild type, Western blot assay) PMID:32915139
- tor1 (TORC2 serine/threonine protein kinase Tor1): tor1deltaFATC (partial_nucleotide_deletion, Not assayed or wild type, gel electrophoresis) PMID:29699848; tor1deltaC (partial_nucleotide_deletion, Not assayed or wild type, gel electrophoresis) PMID:29699848; tor1delta (deletion, Western blot assay) PMID:24928510; 2 more
- rgp1 (protein sat1): rgp1delta (deletion, Western blot assay) PMID:24928510
- iss10 (protein Iss10): pir1-S12A (amino_acid_mutation, Not assayed or wild type, Western blot assay) PMID:33574613
- fin1 (NIMA-like serine/threonine protein kinase Fin1): fin1-as3 (amino_acid_mutation, Not assayed or wild type, Co-immunoprecipitation experiment) PMID:23333317; fin1-3A (amino_acid_mutation, Not assayed or wild type, Co-immunoprecipitation experiment) PMID:23333317
- wis1 (mitogen-activated protein kinase kinase Wis1): wis1delta (deletion, Western blot assay) PMID:7501024; wis1delta (deletion, Western blot assay) PMID:9154834; wis1-K349R (amino_acid_mutation, Not assayed or wild type, Western blot assay) PMID:9693384
- arf6 (ADP-ribosylation factor-like protein Arf6): arf6delta (deletion, Western blot assay) PMID:34958661
- ste20 (target of rapamycin complex 2 subunit ste20): ste20delta (deletion, Western blot assay) PMID:18235227
- byr4 (two-component GAP Byr4): byr4-7A (amino_acid_mutation, Not assayed or wild type, gel electrophoresis) PMID:24920823
- rpb1 (DNA-directed RNA polymerase II subunit Rpb1): rpb1-CTD-S5A (amino_acid_mutation, Not assayed or wild type, Western blot assay) PMID:20605454; rpb1-CTD-S2A (amino_acid_mutation, Not assayed or wild type, Western blot assay) PMID:20605454
- rps602 (40S ribosomal protein eS6): rps602-S235A,S236A (amino_acid_mutation, Not assayed or wild type, Western blot assay) PMID:20144990
- rum1 (CDK inhibitor Rum1): rum1-T58A,T62A (amino_acid_mutation, Not assayed or wild type, Electrophoretic mobility shift assay data) PMID:9430640
- pka1 (cAMP-dependent protein kinase catalytic subunit Pka1): pka1delta (deletion, Western blot assay) PMID:24928510; pka1-T356E (amino_acid_mutation, Not assayed or wild type, Electrophoretic mobility shift assay data) PMID:15611161; pka1-T356D (amino_acid_mutation, Not assayed or wild type, Electrophoretic mobility shift assay data) PMID:15611161
- plo1 (Polo kinase Plo1): plo1-as8 (amino_acid_mutation, Not assayed or wild type, gel electrophoresis) PMID:24963130; plo1-24c (unknown, Not assayed or wild type, Electrophoretic mobility shift assay data) PMID:24963130
- cdc2 (cyclin-dependent protein kinase Cdk1/Cdc2): cdc2-as (amino_acid_mutation, Not assayed or wild type, Electrophoretic mobility shift assay data) PMID:20935472; cdc2-Y15F (amino_acid_mutation, Not assayed or wild type, gel electrophoresis) PMID:2682257; cdc2-T14A (amino_acid_mutation, Not assayed or wild type, gel electrophoresis) PMID:7626804; 1 more
- wat1 (TOR complex subunit Wat1): wat1delta (deletion, gel electrophoresis) PMID:29699848; wat1delta (deletion, Western blot assay) PMID:18235227; wat1-17 (amino_acid_mutation, Not assayed or wild type, gel electrophoresis) PMID:29699848
- cdc25 (protein tyrosine phosphatase Cdc25): cdc25-13A (amino_acid_mutation, Not assayed or wild type, Western blot assay) PMID:28103117
- gpa2 (heterotrimeric G protein alpha-2 subunit Gpa2): gpa2delta (deletion, Western blot assay) PMID:24928510
- rps601 (40S ribosomal protein S6): rps601-S235A,S236A (amino_acid_mutation, Not assayed or wild type, Western blot assay) PMID:20144990
- gad8 (serine/threonine protein kinase (AGC family) Gad8): gad8-K259D (amino_acid_mutation, Not assayed or wild type, Western blot assay) PMID:24928510; gad8-K259R (amino_acid_mutation, Not assayed or wild type, Western blot assay) PMID:24247430
- sty1 (mitogen-activated protein kinase Sty1): sty1delta (deletion, Western blot assay) PMID:12589433
- csk1 (cyclin-dependent kinase-activating kinase Csk1): csk1delta (deletion, Western blot assay) PMID:9857180
- git5 (G protein beta subunit Git5): git5delta (deletion, Western blot assay) PMID:24928510
- fkh2 (DNA-binding forkhead transcription factor Fkh2): fkh2-S321A (amino_acid_mutation, Not assayed or wild type, Enzyme assay data) PMID:18235227; fkh2-S2A (amino_acid_mutation, Not assayed or wild type, Western blot assay) PMID:22451489; fkh2-S2E (amino_acid_mutation, Not assayed or wild type, Western blot assay) PMID:22451489
- pyp1 (protein tyrosine phosphatase Pyp1): pyp1+ (wild_type, Overexpression, Western blot assay) PMID:7501024

Further genes annotated to more specific terms (34):
ark1 ask1 bir1 cdc10 cdc45 cdr1 cds1 cnp3 crb2 dam1 duo1 fcp1 fil1 gcn1 hsk1 hst4 hus1 lsc1 lsk1 mcm4 mcs4 mrc1 mre11 pdp1 pyp2
rad26 rad3 rad4 rad9 rga4 rga7 set9 ssp1 tif211
